Curated Gene Ontology annotations of one organism
Evidence codes: IEP expression pattern; ISS sequence or structural similarity

cytoplasm (cellular component, GO:0005737)
- hsp90b (Histidine kinase/HSP90-like ATPase domain-containing protein): located in, ISS (part of liver)
- hsp90a.1 (Histidine kinase/HSP90-like ATPase domain-containing protein): located in, ISS

nucleus (cellular component, GO:0005634)
- hsp90b: located in, ISS (part of liver)
- hsp90a.1: located in, ISS

follicle-stimulating hormone receptor binding (molecular function, GO:0031762)
- A0A068JIR5 (Glycoprotein hormone subunit beta domain-containing protein): enables, ISS

lutropin-choriogonadotropic hormone receptor binding (molecular function, GO:0031775)
- A0A068JIR5: enables, ISS

protein heterodimerization activity (molecular function, GO:0046982)
- A0A068JIR5: enables, ISS

protein phosphatase binding (molecular function, GO:0019903)
- PPP1R3C (Protein phosphatase 1 regulatory subunit 3C): enables, ISS

cellular response to hypoxia (biological process, GO:0071456)
- PPP1R3C: involved in, IEP PMID:23948083

glycogen biosynthetic process (biological process, GO:0005978)
- PPP1R3C: involved in, ISS

glycogen metabolic process (biological process, GO:0005977)
- PPP1R3C: involved in, ISS

multicellular organismal response to stress (biological process, GO:0033555)
- M1GL27 (Cystatin-like protein): involved in, IEP PMID:23246809

positive regulation of androgen secretion (biological process, GO:2000836)
- A0A068JIR5: involved in, ISS

positive regulation of estradiol secretion (biological process, GO:2000866)
- A0A068JIR5: involved in, ISS

positive regulation of gene expression (biological process, GO:0010628)
- A0A068JIR5: involved in, ISS

response to antibiotic (biological process, GO:0046677)
- hsp90a.1: involved in, ISS

response to cold (biological process, GO:0009409)
- hsp90a.1: involved in, ISS

response to estrogen (biological process, GO:0043627)
- hsp90b: involved in, ISS (occurs in liver)

response to heat (biological process, GO:0009408)
- hsp90a.1: involved in, ISS

Organism: Clarias batrachus
